Organism: Homo sapiens
Source: Harmonizome dataset GWASdb SNP-Disease Associations
Set type: disease
Association: gene-disease associations by manual GWAS curation
Measurement: genetic association by data aggregation from genome-wide association and other genetic association studies

Genes (995):
RPL22L1, LNPEP, IPO8, GPX2, GPATCH4, TNPO3, SMC1B, SMG7, SNAPC4, MCPH1, KCTD10, HLA-DQA1, MED4, GOLGB1, ENTPD3, TSBP1, GEN1, NDUFA13, PEX6, GNB1L, SLF2, FAM20A, RBM39, ABI3BP, MRPS17,
TGM5, ALPK1, KIAA1328, EEF1D, NMRAL1, DNAAF9, NDUFV3, GPR161, INTS9, PLA2G4C, TMEM128, PYGM, ERCC3, CRHR1, RAB23, BBS2, CERS5, GATAD2A, ABCC3, VRK3, SPRED2, TMEM156, CLRN2, HSD17B12, MBNL1,
RABEP1, C1orf115, CARD8, ODF2L, FGD6, BRCA1, RAB5C, USP13, UROS, ARHGEF19, MB21D2, CTSH, DCTN5, TTC21A, JAKMIP3, MSH3, PIGF, ENTPD1, SPRYD4, PACSIN2, ZNF207, TMEM129, MRPL14, GAK, ARHGEF15,
SMG1, SEC16A, ATG10, CMAHP, FLNB, KIF24, IGFLR1, EPS8L2, ANKIB1, PTPRD, TAF1B, BLK, IRAK2, TAMM41, RANGAP1, ACAP1, TAPBPL, RCHY1, MCOLN2, QRSL1, GSTM3, USF1, TTC3, SLC39A11, EEF1G,
ZNF559, ASTN2, ZFYVE19, RDH10, ALDH7A1, IQCB1, CPEB4, YIPF7, GTF2H1, ACLY, NCAPD2, ERC1, SHLD1, SPRYD7, LIN52, UQCC5, TMCO4, WWOX, SPTLC2, ADCY10, RAB31, PRPF6, TAX1BP1, KHNYN, N4BP2,
RAMP1, TYW1, VASP, FBXW8, PRH1-PRR4, NDUFAF2, IQGAP2, LOC400794, EMC8, WNT3, NCOA4, POC1B, RNF32, SLC25A16, POLR1A, TSEN2, SPG7, ABHD12, CNPY4, CEP89, LPCAT1, PKHD1L1, MCTP1, SEC31A, KLHL23,
P4HA3, PRKD1, RORA, MCM3AP, C21orf91-OT1, STYXL1, RNASET2, GRIA4, PM20D2, HSPBAP1, WDR35, EEF1AKMT3, CENATAC, CENPQ, RPA2, ZNF117, PTPN1, TTI2, ADTRP, SLC7A7, ARHGAP44, TNFRSF1A, GABARAPL2, TESK2, ABHD10,
EIF2AK1, ZNF148, PRKAA2, SH2D3A, MAP3K1, EBF1, NTNG1, CGGBP1, DAB2IP, ALDH9A1, RSU1, FER1L4, RHOQ, TRERF1, ALDH1L2, TRA2A, SLC24A3, CDKL1, LOC284837, SURF4, PRTG, LRRC8B, TYMS, C4orf33, MTX3,
SOCS5, GPC5, SLC13A1, ZBTB25, KLB, SAR1A, NDUFAB1, ATG2B, EXOSC7, GIPC2, TEP1, SNX29, UEVLD, UBASH3A, SPEF2, ESRRG, MATN2, TSPAN10, SLFN5, FBLN5, C1QTNF3-AMACR, LEPR, OSTF1, BAALC, NMNAT1,
PDE4D, ZNF536, SCARA5, MRPL52, FCRLB, WDR41, SMG6, SMARCB1, LOC100507616, FAS, GNA12, CD69, ATXN2L, NUP210, LRRC23, LHFPL6, PIGN, ALPK3, LOC100129620, ADAMTS18, FTCDNL1, ARHGAP18, LRIG1, HS3ST2, OSBP2,
ULK3, ZNF333, KDELR3, HSF2BP, DOCK7, LOC284294, CEP72, DCPS, AHI1-DT, HMGXB3, UBA6, TMF1, RNF14, CRYL1, WLS, TSGA10, ZNF607, UFSP2, LOC100133286, OSBPL3, NMT2, EAF2, BCL2L12, GAS7, ATP6V1G3,
EPB41L2, TAP2, CSMD1, MAP3K5, CTSS, DENND1C, VAV3, KAZN, ERGIC1, TBC1D10A, TMC3, GNPTAB, GSDMB, RAB2A, MACC1, AKNAD1, S100B, ALPL, GRM7, NCOR2, CHODL, CPSF2, APTX, CNDP2, SGPP2,
CHTOP, ANK3, ARMS2, TOM1, SEC61A2, AHRR, PRKN, CNTNAP2, CNTNAP5, CASC15, PLPP3, BRWD1, CRCP, MIR100HG, RASAL1, RAD51, PCSK6, CIT, RBM6, CTNNA2, LOC645177, ADAM23, LHPP, PLCG2, PEAK1,
LDLRAD3, PTBP3, TBCA, UBAP2L, ZNF486, ABR, AGA, ITGA2, XAB2, DACH1, C12orf42, SYN3, ARHGEF28, MICAL2, MEI1, P2RX7, TCP11L1, TNS1, ASB3, BMPER, TMEM131L, IL1RN, C13orf42, ALDH3A2, LY86-AS1,
VEPH1, MAPK4, GPR158, ARMC9, DOK6, TACR3, CCSER1, COL4A2, BEST3, SLIT3, CELF3, FOXRED1, KCNMB2, LARGE1, TTLL5, PPA1, POLE4, UTP6, ZNF501, SPTLC3, ZNF10, SPAG16, RBMS1, ZNF365, TEX2,
TRHDE, TRPV4, EHD4, RASSF5, ARB2A, GFM1, SPATA13, YES1, TECPR1, CDH4, SLC22A23, MANBA, GAS2, FBXO11, AGBL4, LOC100287651, RALB, PCNX1, PAK6, ACOXL, ME3, VIRMA, CHST14, C9orf153, NLRC4,
THSD4, SLC30A6, PTPRE, IKZF1, AGAP1, NAV1, PRKCZ, TNS3, TMTC4, RD3, EGFLAM, ATF3, RABGAP1L, SNF8, TRAF5, DAG1, TEKTL1, LCP1, ZNF473, ABCA10, FOXJ3, RNF220, C6orf52, INSC, FYB2,
SORBS2, CDH13, ITGAL, MUTYH, KDM4D, AOX2P, PDZD2, DDX18, SLC8A1, CSMD2, ZNF132, CCT5, GPX6, SNX7, ZNF471, ESR1, NEGR1, ZNF91, ITGB5, RIN3, CCDC3, ZDHHC2, ARHGEF10, LOC100128988, FHDC1,
TCF12, ZFP3, ATF2, XYLT1, DLG2, SHCBP1, SFMBT2, FOXN3, HTR1F, ZNF146, FIG4, NCKAP5, EYS, BSPRY, LINC01551, TRPV2, OR52E4, LRRC4C, CDHR2, PCDH15, FSTL5, UNC5C, SPINT2, CENPO, USP48,
CLDN10, ARSB, COL14A1, CAMTA2, N4BP1, POLR1E, TMEM221, ROBO2, FRK, NKAIN2, NLRP2, PPP2R2B, KCNH6, CHID1, CA10, RACK1, DNMT3A, MBOAT1, C12orf60, KHDRBS3, ARHGAP15, C19orf12, PREX2, MICU1, MDN1,
ACP6, ALPK2, THSD7A, PCDH9, LINC00486, ABCA11P, RGS22, EIF4E3, RTN4RL1, PTGR1, CRIM1, AAA1, BCAS3, PCP4, RPTOR, SNRNP70, TMEM132C, THRB, DNHD1, AKAP9, DIAPH3, LRRC66, DNAAF10, ASB2, SHISA9,
SGMS1, SCAMP2, VARS2, LOC339166, NRROS, NME4, LAMA2, KCNQ5, FANCA, ARHGEF18, SMARCA5, IFI44L, GPX5, PPAT, NHERF1, VWF, VSTM2L, GFRA1, ACTR3, C8A, TYR, PRMT8, PLCB1, STXBP5, EFCAB11,
TNFRSF18, UNC13C, FAM162A, DIRC3, NAV2, CCDC25, TREML2, FAM221A, TASOR, ASIC2, SLC29A1, CPQ, TUSC3, TCP11L2, SPATC1, CDCA7L, COX7B2, ADARB1, SUN1, TACR1, PTPRN2, TNRC18, CHMP2B, BRD2, DCC,
RGSL1, C10orf90, TRAPPC8, PKHD1, ZNF668, NPC1L1, DLGAP1, PLEKHD1, EPHA4, HMOX2, AOX1, SOX2-OT, MAP3K3, WDFY4, PREP, C9orf72, FGF1, NUP93, RAB10, LINC02389, KAT6B, TBC1D22A, F13A1, ADGRA2, COPZ1,
TBC1D15, LBP, MAML2, FGD4, DDAH1, CATSPERD, GLIS3, TENM2, ACTN4, POLR1D, CPA6, SGCZ, CTIF, PRUNE2, NAT9, HS6ST3, TMCC1, GRIK2, TMPRSS4, RBFOX3, KCNB2, MEGF11, FCRL1, WNT7A, CSF1R,
ABCG1, RNF181, AKAP6, TRPM8, ZNF582, APBB2, MYRIP, LOC100128554, NALF1, KYNU, MTPAP, ZNF608, NGFR, TIMCC, MMP14, CFAP54, TAF8, ATXN3, OR51B5, GPC6, RASGRP1, STPG4, EOGT, AKAP13, MDH1,
TNR, GABRB3, NEBL, MYO1D, PPP2R2C, ACACA, GRK5, RDX, LIPC, PCDHGC4, ANO2, RORC, PDGFC, CBY2, DSCAM, ANKFN1, GNA14, ARID1B, ZDHHC21, GPLD1, BTRC, CRBN, HECW1, NTRK3, PHF24,
PLGRKT, DISC1, HK1, SETX, GFRA2, RFX2, DNAH5, SORCS2, SDK2, PREPL, SAXO1, JAKMIP1, RPGRIP1, FCAMR, GPR180, DRD2, DNAH14, PKN1, RCC2, GABRA4, ABL1, MPI, FAM219B, FAM13C, LOC284395,
MORN1, RIMBP2, DENND1A, SGCB, MTERF4, ARHGAP17, NRDC, PLEKHA8P1, ETFRF1, FOXH1, ZFTRAF1, USP28, DPYD, TRIM21, MCU, PRTFDC1, PDE1C, NRCAM, MYOM2, PEBP4, PPFIA2, EFCAB13, TMEM229B, PAFAH1B1, YAF2,
RMP64, ZNF215, GLRA3, ABCC4, TSPAN5, PSD3, NDUFS8, DNMT3B, C10orf88, PLSCR4, CRYBG1, TNNT3, MAP3K7CL, RCVRN, UGT1A1, CPNE8, CNTN5, KCNJ3, EGFR, DPEP1, MYO10, TANGO2, SBF2, TBCD, POU6F2,
RMDN2, ATRN, TXNRD2, HPF1, USP3, UBE2D3, RNF43, PHYH, CEP350, ATF5, SMPD3, SLC35D4, TNFSF11, TUT7, SPINK8, ZNF3, PCNX2, ANKAR, WDFY2, NFKBIZ, UQCRB, GALNT14, CMBL, SCAMP1, MRPL36,
EXT1, TBC1D7, TRIM34, RNF212, PTPRO, BIRC5, RCBTB1, MEIOB, SLC35F3, GNL2, MYLK-AS1, PTGIS, PNPLA3, SHANK3, PSMA2, CNST, RMDN3, C1orf162, RUNX2, USP49, RSPRY1, L3HYPDH, GUCY2C, INKA2, CFAP61,
LIMK2, IL17RD, TRIM54, RESF1, ZNF304, DNM1, FBXO45, CPT1A, FHIP2B, LOC100630923, NEK9, EIF4G3, RBMS2, ART3, IVD, AKAP3, FAM81A, SH3TC1, VAMP8, MYH11, FRYL, LYRM7, CDH23, ZG16B, ELAPOR1,
PLEC, RGL1, WASL, IRS1, ASRGL1, AXIN1, DGKE, TARBP1, DGKD, CSF3R, PUS7L, MAEA, ANXA6, NDC80, STX7, NMT1, ME2, FLYWCH1, TMEM232, IL16, PLEKHG4B, DEAF1, DOCK10, SRC, PVT1,
PAXIP1, ARHGAP26, MGME1, SESTD1, ZSCAN31, LRRC47, MCMBP, LSM14A, GCKR, MAS1, CCDC174, PRRC2A, TMEM220, XPO7, AK5, GSR, IL10, BCAS4, HECW2, FLVCR1, SP140, RPN2, MIB1, ABCC10, HIGD1C,
PLEKHM3, DNAH17, CPLX4, GGNBP2, NLRC5, IFT57, CARINH, WNT16, CDC16, IQGAP1, NOM1, GATB, DYRK1A, PYY, TESPA1, NUP188, LINC00254, RBM27, PRPSAP2, ITGB1BP1, ROBO1, ZNF616, HMBOX1, TTC17, GFM2,
HFE, PFN4, DOCK9, ADGRD2, WDR59, WNT5B, PPP1CB, FYB1, MADD, ZNF57, ITGB3BP, SEMA3F, DLEU2, PML, TOR3A, CACNA1I, FKBP15, SUFU, TRIM44, TRPV3, PALD1, ATXN1, NDRG4, CPNE5, GATA4,
UTP18, C1orf52, OMA1, ZNF429, SPAST, LRGUK, RNF10, STIMATE-MUSTN1, GYS2, CDC34, HIVEP3, CRYAB, NUP50, YBX1, FURIN, NCOA1, DMXL2, CDCA7, KLF12, ARHGAP40, CRYBG2, ZNF75A, CUL5, NARS2, KREMEN1,
IGFBPL1, ZNF221, INPP1, HLA-DMB, PSMG2, LYPD5, ATM, COG5, GCK, TMC2, IMMP2L, CSRNP2, TTC7A, LOC100130987, LSS, KLHDC8B, AGR2, LOC100506498, ATP2B4, MOV10L1, ST8SIA6, ATG3, BBS12, ZNF767P, CADPS,
LRRC69, ABCF2, UBE2E1, RIPK1, SLAIN1, SRPK2, AK3, FBXL17, CEP63, CBLB, SLC17A7, ODF1, TANC1, CDKAL1, KLF3, ADAMTS12, COL24A1, KIAA1217, ZBTB40, SNAP91

Gene list: leukopenia
decrease in no. of leukocytes (Experimental Factor Ontology, EFO_0004233)
Link: http://jjwanglab.org/gwasdb/gwasdb2/gwasdb2/go_trait/DOID:615
